GO term: GBD domain binding
Species: Homo sapiens
Database: Gene Ontology annotations
Description: Binding to a GTPase protein binding domain (GDB) domain. The GBD is a short motif, including a minimum region of 16 amino acids, identified in proteins that bind to small GTPases such as Cdc42 and Rac.
Identifier: GO:0032427
Synonyms: Cdc42/Rac interactive binding motif binding; CRIB motif binding; P21-Rho-binding domain binding; PMD binding
Parent terms: is a protein domain specific binding
Aspect: molecular function
Evidence codes: IPI physical interaction

Genes annotated directly (2):
- RHOQ (ras homolog family member Q): enables, IPI with UniProtKB:Q61036 PMID:10445846
- CDC42 (cell division cycle 42): enables, IPI with WAS PMID:10724160; IPI with WAS PMID:8625410
